abnormal sublingual duct morphology
Mus musculus, Mouse Genome Informatics, Mammalian Phenotype annotations of single-gene genotypes

any structural anomaly of the canals that drain the sublingual gland

Identifier: MP:0009527
Parent terms: is a abnormal sublingual gland morphology; is a abnormal salivary gland duct morphology
Child terms with annotated genes: absent sublingual duct (2)

Genes whose perturbation gives this phenotype (1):
- Prdm16 (PR domain containing 16): Prdm16<csp1>/Prdm16<csp1> PMID:20007998

Further genes annotated to more specific terms (2):
Ece1, Rxra
